Organism: Macaca mulatta
Source: Gene Ontology annotations
Aspect: biological process
Evidence codes: IEA electronic annotation

Genes annotated directly: involved in, IEA (4):
- GNE (glucosamine (UDP-N-acetyl)-2-epimerase/N-acetylmannosamine kinase)
- NANS
- SLC35A1 (solute carrier family 35 member A1)
- ST6GAL1 (ST6 beta-galactoside alpha-2,6-sialyltransferase 1)

Further genes annotated to more specific terms (6):
AMDHD2 GNPDA1 NPL NANP GNPDA2 RENBP

GO term: N-acetylneuraminate metabolic process
The chemical reactions and pathways involving N-acetylneuraminate, the anion of 5-(acetylamino)-3,5-dideoxy-D-glycero-D-galacto-non-3-ulosonic acid.
Identifier: GO:0006054
Synonyms: N-acetylneuraminate metabolism
Parent terms: is a amino sugar metabolic process; is a carboxylic acid metabolic process
Child terms with annotated genes: N-acetylneuraminate catabolic process (5); N-acetylneuraminate biosynthetic process (3)
